# PHENYTOIN

Organism: Homo sapiens
Source: Probes & Drugs

Targets (39):
- ALDH1A1 (aldehyde dehydrogenase 1 family member A1): biochemical pActivity 4.35
- BLM (BLM RecQ like helicase): biochemical pActivity 6.5
- CACNA1A (calcium voltage-gated channel subunit alpha1 A): inhibitor
- CACNA1C (calcium voltage-gated channel subunit alpha1 C): cellular pActivity 4.66
- CACNA1D (calcium voltage-gated channel subunit alpha1 D): cellular pActivity 4.66
- CACNA1F (calcium voltage-gated channel subunit alpha1 F): cellular pActivity 4.66
- CACNA1S (calcium voltage-gated channel subunit alpha1 S): cellular pActivity 4.66
- CACNB1 (calcium voltage-gated channel auxiliary subunit beta 1): inhibitor
- CACNB2 (calcium voltage-gated channel auxiliary subunit beta 2): inhibitor
- CACNB3 (calcium voltage-gated channel auxiliary subunit beta 3): inhibitor
- CACNB4 (calcium voltage-gated channel auxiliary subunit beta 4): inhibitor
- CHRM1 (cholinergic receptor muscarinic 1): biochemical pActivity 4.9
- CYP2C9 (cytochrome P450 family 2 subfamily C member 9): biochemical pActivity 4.7
- FBXO3 (F-box protein 3): biochemical pActivity 4.7
- GLA (galactosidase alpha): biochemical pActivity 5.95
- HRH1 (histamine receptor H1): biochemical pActivity 5.21
- HTR2A (5-hydroxytryptamine receptor 2A): biochemical pActivity 5.2
- IMPA1 (inositol monophosphatase 1): biochemical pActivity 5.3
- KCNH2 (potassium voltage-gated channel subfamily H member 2): inhibitor; biochemical pActivity 4.0
- LEF: biochemical pActivity 4.5
- LMNA (lamin A/C): biochemical pActivity 4.65
- MAPT (microtubule associated protein tau): biochemical pActivity 4.4
- NFO: biochemical pActivity 5.1
- NR1I2 (nuclear receptor subfamily 1 group I member 2): agonist
- PMP22 (peripheral myelin protein 22): biochemical pActivity 4.04
- PTPN11 (protein tyrosine phosphatase non-receptor type 11): biochemical pActivity 5.15
- RORC (RAR related orphan receptor C): biochemical pActivity 4.82
- SCN10A (sodium voltage-gated channel alpha subunit 10): blocker; drug target
- SCN11A (sodium voltage-gated channel alpha subunit 11): blocker; drug target
- SCN1A (sodium voltage-gated channel alpha subunit 1): biochemical pActivity 4.73
- SCN1B (sodium voltage-gated channel beta subunit 1): inhibitor
- SCN2A (sodium voltage-gated channel alpha subunit 2): blocker, inhibitor; biochemical pActivity 4.9; cellular pActivity 4.66
- SCN3A (sodium voltage-gated channel alpha subunit 3): biochemical pActivity 4.73
- SCN4A (sodium voltage-gated channel alpha subunit 4): cellular pActivity 4.62
- SCN5A (sodium voltage-gated channel alpha subunit 5): inhibitor; biochemical pActivity 4.31; cellular pActivity 4.31
- SCN7A (sodium voltage-gated channel alpha subunit 7): blocker; drug target
- SCN8A (sodium voltage-gated channel alpha subunit 8): blocker; drug target
- SCN9A (sodium voltage-gated channel alpha subunit 9): blocker; drug target
- THRB (thyroid hormone receptor beta): biochemical pActivity 5.45
